Vampyrodes caraccioli: curated Gene Ontology annotations
Source: UniProt-GOA
Evidence codes: ISS sequence or structural similarity

mitochondrial inner membrane (cellular component, GO:0005743)
- MT-CYB (Cytochrome b): located in, ISS
- MT-ND4L (NADH-ubiquinone oxidoreductase chain 4L): located in, ISS

respiratory chain complex I (cellular component, GO:0045271)
- MT-ND4L: part of, ISS

NADH dehydrogenase (ubiquinone) activity (molecular function, GO:0008137)
- MT-ND4L: enables, ISS
